lamin filament
Canis lupus familiaris, Gene Ontology annotations

Any of a group of intermediate-filament proteins that form the fibrous matrix on the inner surface of the nuclear envelope. They are classified as lamins A, B and C.

Identifier: GO:0005638
Synonyms: type V intermediate filament
Parent terms: is a intermediate filament; part of nuclear lamina
Aspect: cellular component
Evidence codes: IBA biological aspect of ancestor; IEA electronic annotation

Genes annotated directly (3):
- LMNA (lamin A/C): located in, IEA
- LMNB1 (lamin B1): located in, IEA
- LMNTD2 (lamin tail domain containing 2): is active in, IBA | located in, IEA
